# GO0008035 high density lipoprotein particle binding

Organism: Rattus norvegicus
Source: miEAA, miRWalk GO mature

microRNAs (3):
rno-miR-125a-3p rno-miR-455-5p rno-miR-125a-5p
